Myricitrin CTD 00000418
Homo sapiens, Enrichr library DSigDB

Set type: genes related to a drug: targets, kinase assay hits, perturbation signatures and literature links
Resource: http://tanlab.ucdenver.edu/DSigDB/DSigDBv1.0/

Genes (33):
MPI, POLI, CASP3, PAFAH1B3, GAA, GSTO1, POLK, MAPK8, FEN1, PSIP1, P4HB, ALPL, UBE2N, MAPK1, TP53, RIN1, RECQL, NOS3, GFER, EHMT2, CAT, KDM4A, ABL1, BAZ2B, GPX1,
DLD, MCL1, BCL2, BAX, PRMT1, KDM4E, PREPL, MAPK3
